Organism: Rattus norvegicus
Source: miEAA, GO Annotations indirect mature

microRNAs (1):
rno-miR-132-3p

microRNA set: double-stranded methylated DNA binding (GO:0010385)
